# regulation of mitotic cell cycle (GO:0007346)

Organism: Caenorhabditis elegans
Source: WormEnrichr library GO Biological Process AutoRIF
Set type: genes linked to the term through PubMed papers that mention both

Genes (152):
pph-4.1, cyb-3, dlc-1, taf-4, gpa-16, smo-1, lrr-1, C25G6.3, dli-1, daf-2, mes-4, gld-1, ulp-1, smc-4, wee-1.3, mes-2, clh-3, lev-11, bub-1, rsa-2, cdk-2, atl-1, fbf-1, emb-27, gsp-2,
puf-8, ani-2, cku-70, mes-3, hip-1, sgo-1, mes-6, mei-2, zen-4, fog-2, cku-80, spat-1, cdk-11.1, goa-1, htp-3, tlk-1, oma-1, cye-1, gpr-1, fem-3, let-99, cdc-25.2, ani-3, nhr-67, mec-1,
atx-2, rfl-1, ppfr-1, pie-1, ubc-9, dim-1, npp-3, bir-1, mel-26, kin-19, mex-6, sao-1, zyg-9, oma-2, ulp-4, gpd-3, nud-1, htz-1, pcn-1, cdk-4, par-6, mel-28, gsp-1, lab-1, mbk-2,
ubxn-3, dpy-1, unc-75, let-711, sep-1, hpl-2, zyg-8, npp-11, ubxn-2, gld-3, mcm-7, zif-1, glp-1, cccp-1, mdh-1, lin-37, hecd-1, glp-4, zyg-1, dpy-27, cdc-48.1, npp-1, prom-1, tbb-1, lin-23,
mix-1, puf-5, tbb-2, npp-13, daf-16, cul-2, lig-4, pal-1, cids-2, lin-35, cul-3, bir-2, mdl-1, mex-5, puf-7, gpr-2, pos-1, apc-1, alh-12, par-3, fzy-1, ccr-4, mxl-1, ncl-1, cdc-25.1,
mei-1, cdk-1, mett-10, wapl-1, cyd-1, ani-1, hpl-1, cki-1, fbf-2, fog-3, gei-17, air-2, F46C5.9, hal-3, cdc-48.2, swsn-2.2, him-10, sygl-1, npp-4, nekl-3, ufd-1, ppfr-4, chn-1, ham-3, mif-2,
ifet-1, dpy-28
